negative regulation of angiogenesis
Danio rerio, FishEnrichr library Phenotype GeneRIF Predicted zscore

Set type: genes predicted for the term from their co-expression with genes already linked to it

Genes (86):
- amotl2a (angiomotin like 2a)
- angptl2b (angiopoietin like 2b)
- aqp1a.1 (aquaporin 1 (Colton blood group) a, tandem duplicate 1)
- cav1 (caveolin 1)
- cd2ap (CD2 associated protein)
- cdh2 (cadherin 2, type 1, N-cadherin (neuronal))
- cdh5 (cadherin 5)
- cemip2 (cell migration inducing hyaluronidase 2)
- cnn2 (calponin 2)
- col18a1a (collagen type XVIII alpha 1 chain a)
- col4a6 (collagen, type IV, alpha 6)
- creb3l2 (cAMP responsive element binding protein 3 like 2)
- cxcl12b (C-X-C motif chemokine ligand 12b)
- dlc (deltaC)
- dld (deltaD)
- dusp6 (dual specificity phosphatase 6)
- ednraa (endothelin receptor type Aa)
- efemp2a (EGF-like fibulin extracellular matrix protein 2a)
- egfl7 (EGF like domain multiple 7)
- ehd1b (EH domain containing 1b)
- enc3 (ectodermal-neural cortex 3)
- epha4a (eph receptor A4a)
- ephb4a (eph receptor B4a)
- ephb4b (eph receptor B4b)
- erbb2 (erb-b2 receptor tyrosine kinase 2)
- etsrp (ETS1-related protein)
- fbn3 (fibrillin 3)
- fgfr2 (fibroblast growth factor receptor 2)
- fgfrl1a (fibroblast growth factor receptor like 1a)
- flncb (filamin C, gamma b (actin binding protein 280))
- flt1 (fms related receptor tyrosine kinase 1)
- flt4 (fms related receptor tyrosine kinase 4)
- foxa2 (forkhead box A2)
- foxc1a (forkhead box C1a)
- frem1b (Fras1 related extracellular matrix 1b)
- frem3 (Fras1 related extracellular matrix 3)
- fzd2 (frizzled class receptor 2)
- gas6 (growth arrest specific 6)
- gli2a (GLI family zinc finger 2a)
- greb1 (growth regulating estrogen receptor binding 1)
- hey2 (hes related family bHLH transcription factor with YRPW motif 2)
- hmcn2 (hemicentin 2)
- hoxb8a (homeobox B8a)
- hoxd4a (homeobox D4a)
- igf2bp1 (insulin like growth factor 2 mRNA binding protein 1)
- isl2a (ISL LIM homeobox 2a)
- jam3b (junctional adhesion molecule 3b)
- kdr (kinase insert domain receptor (a type III receptor tyrosine kinase))
- kdrl (kinase insert domain receptor like)
- krt8 (keratin 8)
- lama5 (laminin subunit alpha 5)
- lamb1a (laminin subunit beta 1a)
- lfng (LFNG O-fucosylpeptide 3-beta-N-acetylglucosaminyltransferase)
- lyve1b (lymphatic vessel endothelial hyaluronic receptor 1b)
- mdka (midkine a)
- meis1b (Meis homeobox 1 b)
- meis3 (myeloid ecotropic viral integration site 3)
- meox1 (mesenchyme homeobox 1)
- mmp15b (matrix metallopeptidase 15b)
- myh10 (myosin, heavy chain 10, non-muscle)
- myo1cb (myosin Ic, paralog b)
- naca (nascent polypeptide associated complex subunit alpha)
- notch1b (notch receptor 1b)
- notch3 (notch receptor 3)
- nrarpa (NOTCH regulated ankyrin repeat protein a)
- plod1a (procollagen-lysine, 2-oxoglutarate 5-dioxygenase 1a)
- ptch2 (patched 2)
- rab11a (RAB11a, member RAS oncogene family)
- rock2a (rho-associated, coiled-coil containing protein kinase 2a)
- sele (selectin E)
- slc4a2a (solute carrier family 4 member 2a)
- slit3 (slit homolog 3 (Drosophila))
- smad1 (SMAD family member 1)
- sox18 (SRY-box transcription factor 18)
- stab2 (stabilin 2)
- tbx20 (T-box transcription factor 20)
- tie1 (tyrosine kinase with immunoglobulin-like and EGF-like domains 1)
- tmem88a (transmembrane protein 88 a)
- tnnt2c (troponin T2c, cardiac)
- unc45b (unc-45 myosin chaperone B)
- vclb (vinculin b)
- wls (Wnt ligand secretion mediator)
- wnt5b (wingless-type MMTV integration site family, member 5b)
- yap1 (Yes1 associated transcriptional regulator)
- zeb1b (zinc finger E-box binding homeobox 1b)
- znf503 (zinc finger protein 503)
